Organism: Mus musculus
Source: singleCellBase
Tissue: Duodenum

Markers, PMID 32350281 (3):
- Ace2 (angiotensin converting enzyme 2)
- Creb3l3 (cAMP responsive element binding protein 3-like 3)
- Slc2a2 (solute carrier family 2 (facilitated glucose transporter), member 2)

Cell type: Enterocytes, Duodenum
Papers: Astrovirus infects actively secreting goblet cells and alters the gut mucus barrier
